Set: NCI-H716
Species: Homo sapiens
Database: Harmonizome dataset COSMIC Cell Line Gene CNV Profiles
Set type: cell line
Association: gene-cell line associations by copy number variation of gene across cell lines
Measurement: copy number variation by microarray

High copy number (20):
ATE1 FGFR2 DEPTOR TATDN1 MTSS1 NDUFB9 MRPL13 COL14A1 ZNF572 WASHC5 SQLE NSMCE2 TRIB1 LINC00861 LRATD2 PCAT1 CCAT1 POU5F1B MIR1204 PVT1
